CNN3 (Homo sapiens): relations recorded in curated interaction databases

CNN3 interacts with ACTB (BioGRID) [PMID 34079125, 35831314]; ACTC1 (BioGRID) [PMID 30890647]; AHCY (IntAct) [PMID 28877994]; ATG5 (IntAct) [PMID 20562859]; BAP1 (BioGRID) [PMID 35446349]; BICD1 (BioGRID) [PMID 28718761]; BICD2 (BioGRID) [PMID 28718761]; C9orf78 (BioGRID) [PMID 35241646]; CAPZB (BioGRID) [PMID 35271311]; CARM1 (IntAct/BioGRID) [PMID 26186194, 28514442]; CCNF (BioGRID) [PMID 36114006]; CDC73 (BioGRID) [PMID 27462432]; CDH1 (BioGRID) [PMID 25468996]; CFTR (IntAct) [PMID 29924966, 36012204]; CLEC14A (BioGRID) [PMID 23979707]; CNN2 (IntAct/BioGRID) [PMID 26186194, 28514442, 33961781]; CRMP1 (BioGRID) [PMID 33961781]; CTBP1 (IntAct) [PMID 31041561]; CTTN (IntAct) [PMID 28877994]; CYLD (BioGRID) [PMID 31067453]; DUSP13A (BioGRID) [PMID 27432908]; DUSP13B (BioGRID) [PMID 27432908]; E2F4 (BioGRID) [PMID 35253629]; EGLN3 (IntAct/BioGRID) [PMID 26972000]; EMD (BioGRID) [PMID 17620012].
CNN3 interacts with EP300 (BioGRID) [PMID 33742100]; F2RL1 (IntAct/BioGRID) [PMID 28298427]; FYN (HPRD) [PMID 15206927]; G3BP1 (BioGRID) [PMID 26777405]; GABARAP (IntAct) [PMID 20562859]; GABARAPL1 (IntAct) [PMID 20562859]; GAPDH (BioGRID) [PMID 35831314]; HDAC1 (IntAct/BioGRID) [PMID 26949739]; HSPA1A (BioGRID) [PMID 32687490, 33961781]; HSPA1B (BioGRID) [PMID 32687490, 33961781]; HSPA5 (BioGRID) [PMID 36042349]; HSPA7 (BioGRID) [PMID 32687490, 33961781]; HSPA8 (IntAct/BioGRID) [PMID 29568061]; HSPH1 (BioGRID) [PMID 35831314]; HULC (BioGRID) [PMID 32572027]; KBTBD4 (BioGRID) [PMID 33417871]; KIF14 (BioGRID) [PMID 31586073]; LCP1 (HPRD) [PMID 11591653]; LIN28A (IntAct) [PMID 34816099]; LMO7 (BioGRID) [PMID 35831314]; LRRK2 (IntAct) [PMID 31046837]; MAPT (IntAct) [PMID 35063084]; MTHFD1L (BioGRID) [PMID 26344197]; MYC (BioGRID) [PMID 36424410]; MYH9 (BioGRID) [PMID 35831314].
CNN3 interacts with MYO1E (BioGRID) [PMID 35831314]; NAA40 (BioGRID) [PMID 33916271]; NAPA (IntAct) [PMID 28877994]; NAPG (IntAct) [PMID 28877994]; NTRK1 (BioGRID) [PMID 25921289]; OST4 (BioGRID) [PMID 35271311]; OTUB1 (IntAct) [PMID 26752685]; PAN2 (BioGRID) [PMID 23398456]; PARP1 (BioGRID) [PMID 35013556]; PGC (BIND) [PMID 2400778]; PHGDH (IntAct) [PMID 28877994]; PKM (BioGRID) [PMID 35831314]; PLEKHA4 (BioGRID) [PMID 31091453]; PLEKHA7 (IntAct) [PMID 28877994]; PRKN (BioGRID) [PMID 35256949, 35509820, 35987950]; RAB11A (BioGRID) [PMID 37232246]; RAB25 (BioGRID) [PMID 37232246]; RECQL4 (BioGRID) [PMID 29229926]; RPN1 (IntAct) [PMID 28877994]; RPRD1B (IntAct) [PMID 28877994]; RPSA (IntAct) [PMID 28877994]; RRBP1 (IntAct) [PMID 28877994]; RSPRY1 (IntAct) [PMID 28877994]; SAFB (IntAct) [PMID 28877994]; SCYL3 (IntAct/BioGRID) [PMID 32707033].
CNN3 interacts with SDC4 (IntAct) [PMID 28877994]; SEC13 (IntAct) [PMID 28877994]; SEC23A (IntAct) [PMID 28877994]; SEC23B (IntAct) [PMID 28877994]; SEC24C (IntAct) [PMID 28877994]; SEH1L (IntAct) [PMID 28877994]; SEMA7A (IntAct) [PMID 28877994]; SEPHS1 (IntAct) [PMID 28877994]; SEPTIN2 (IntAct) [PMID 28877994]; SEPTIN7 (IntAct) [PMID 28877994]; SERPINH1 (IntAct) [PMID 28877994]; SET (IntAct) [PMID 28877994]; SETD1A (IntAct) [PMID 28877994]; SF1 (IntAct) [PMID 28877994]; SFPQ (IntAct) [PMID 28877994]; SGF29 (IntAct) [PMID 28877994]; SGTA (IntAct) [PMID 28877994]; SH3GL1 (IntAct) [PMID 28877994]; SH3KBP1 (IntAct) [PMID 28877994]; SHKBP1 (IntAct) [PMID 28877994]; SIPA1L3 (IntAct) [PMID 28877994]; SLBP (IntAct) [PMID 28877994]; SLC7A6 (BioGRID) [PMID 35271311]; SLX4 (IntAct) [PMID 19596235]; SMN1 (IntAct) [PMID 28877994].
CNN3 interacts with SMN2 (IntAct) [PMID 28877994]; SMTN (IntAct) [PMID 28877994]; SNCA (BioGRID) [PMID 36634849]; SNRNP70 (IntAct) [PMID 28877994]; SNW1 (IntAct) [PMID 28877994]; SNX9 (IntAct) [PMID 28877994]; SORBS1 (IntAct) [PMID 28877994]; SORBS2 (IntAct) [PMID 28877994]; SPINT1 (IntAct) [PMID 28877994]; SPTAN1 (IntAct/BioGRID) [PMID 28877994, 35831314]; SPTBN1 (IntAct) [PMID 28877994]; SQSTM1 (IntAct) [PMID 28877994]; SRC (IntAct) [PMID 28877994]; SRRM2 (IntAct) [PMID 28877994]; SRRT (IntAct) [PMID 28877994]; SSR1 (IntAct) [PMID 28877994]; STAU1 (BioGRID) [PMID 36232890]; STOML2 (IntAct) [PMID 28877994]; STON2 (IntAct) [PMID 28877994]; TEC (IntAct/BioGRID) [PMID 32707033]; TES (BioGRID) [PMID 28378594]; TIPARP (BioGRID) [PMID 35439318]; TNIP2 (BioGRID) [PMID 27609421]; TRIM31 (BioGRID) [PMID 34650049]; TRIM67 (BioGRID) [PMID 36215168].
CNN3 interacts with VKORC1 (BioGRID) [PMID 21103663]; YKT6 (BioGRID) [PMID 26344197]; ZRANB1 (BioGRID) [PMID 35944360].
CNN3 is in a complex with ACTB (CORUM) [PMID 17620012]; EMD (CORUM) [PMID 17620012]; LMO7 (CORUM) [PMID 17620012]; MYH9 (CORUM) [PMID 17620012]; MYO1E (CORUM) [PMID 17620012]; SIKE1 (CORUM) [PMID 17620012]; SPTAN1 (CORUM) [PMID 17620012].